Organism: Homo sapiens
Source: Gene Ontology annotations
Aspect: molecular function
Evidence codes: IDA direct assay; IEA electronic annotation; ISS sequence or structural similarity

Genes annotated directly (5):
- SLC45A4 (solute carrier family 45 member 4): enables, IDA (part of behavioral response to pain; occurs in plasma membrane) PMID:40836097
- SLC22A1 (solute carrier family 22 member 1): enables, ISS; IEA
- SLC22A16 (solute carrier family 22 member 16): enables, IDA PMID:20037140
- SLC22A3 (solute carrier family 22 member 3): enables, ISS
- SLC22A2 (solute carrier family 22 member 2): enables, ISS

GO term: spermidine transmembrane transporter activity
Enables the transfer of spermidine, N-(3-aminopropyl)-1,4-diaminobutane, from one side of a membrane to the other.
Identifier: GO:0015606
Parent terms: is a polyamine transmembrane transporter activity
